# GOBP_REGULATION_OF_PROTEIN_LIPIDATION

Organism: Mus musculus
Source: MSigDB 2026.2.Mm, GO biological process

regulation of protein lipidation

Members (10):
- Rab3gap2 (RAB3 GTPase activating protein subunit 2)
- Rabl3 (RAB, member RAS oncogene family-like 3)
- Atg101 (autophagy related 101)
- Svip (small VCP/p97-interacting protein)
- Atg13 (autophagy related 13)
- Hhatl (hedgehog acyltransferase-like)
- Ulk1 (unc-51 like kinase 1)
- Rb1cc1 (RB1-inducible coiled-coil 1)
- Rab3gap1 (RAB3 GTPase activating protein subunit 1)
- Pik3c3 (phosphatidylinositol 3-kinase catalytic subunit type 3)

Exact source: GO:1903059
